Organism: Caenorhabditis elegans
Source: Gene Ontology annotations
Aspect: biological process
Evidence codes: IEA electronic annotation; IMP mutant phenotype

Genes annotated directly (3):
- sel-12 (Presenilin sel-12): involved in, IMP (results in morphogenesis of vulva) PMID:11518514
- zag-1 (Zinc finger E-box-binding homeobox protein zag-1): involved in, IEA
- blmp-1 (B lymphocyte-induced maturation protein 1 homolog): involved in, IEA

Further genes annotated to more specific terms (134):
abcx-1, alr-1, apr-1, arl-1, ast-1, bicd-1, bre-5, bub-1, cdc-42, cdt-1, cebp-1, ced-10, ced-9, ceh-20, cgt-3, clec-38, daf-4, dbl-1, dhc-1, dli-1, dlk-1, dma-1, dmd-3, dnc-1, efa-6,
egl-18, erm-1, ets-4, exc-14, F11C1.7, fozi-1, frl-1, fsn-1, glo-4, grdn-1, hecw-1, hlh-1, hlh-6, ima-3, inx-12, inx-13, kin-20, kpc-1, lag-1, lag-2, lect-2, let-381, let-502, let-653, lin-12,
lin-39, lin-41, lin-44, lit-1, lon-1, lon-2, mab-23, mab-3, mab-5, mak-2, max-2, mek-1, mff-1, mff-2, mix-1, mkk-4, mlk-1, mls-2, mnr-1, mtp-18, nfm-1, nfya-1, nhr-25, nmy-1, nmy-2,
nob-1, npp-3, pac-1, pak-1, pat-6, pdi-3, pgam-5, php-3, pink-1, plk-1, plx-2, pmk-3, png-1, ppm-2, ptl-1, rac-2, ran-3, rcan-1, rga-5, rig-6, rme-8, rpa-1, rpm-1, sax-1, sel-7,
sel-8, sem-2, sig-7, slt-1, sma-10, sma-2, sma-3, sma-4, sma-6, sma-9, smc-4, smo-1, spg-7, sqv-3, sup-17, sys-1, tsp-12, tsp-14, tsp-21, ubc-12, unc-116, unc-119, unc-130, unc-37, unc-39,
unc-4, unc-40, unc-5, unc-53, vav-1, vhp-1, wht-5, Y71H2AM.12, Y92H12A.2

GO term: regulation of anatomical structure morphogenesis
Any process that modulates the frequency, rate or extent of anatomical structure morphogenesis.
Identifier: GO:0022603
Synonyms: regulation of morphogenesis
Parent terms: is a regulation of developmental process
Regulates: regulates anatomical structure morphogenesis
Child terms with annotated genes: regulation of gastrulation (2); regulation of mitochondrial fusion (2); regulation of cell morphogenesis (27); regulation of sprouting of injured axon (12); regulation of dendrite morphogenesis (13); regulation of axonogenesis (31); regulation of mitochondrial fission (6); regulation of nematode male tail tip morphogenesis (38); regulation of morphogenesis of an epithelium (1); regulation of animal organ morphogenesis (32)
